gnathal primordium
Drosophila melanogaster, Alliance of Genome Resources curated wild-type expression

A(n) primordium that develops into some cibarium primordium and some labial sensory complex primordium and some maxillary sensory complex primordium and some larval foregut atrium. It develops from some dorsal ectoderm.

Identifier: FBbt:00005534
Parent terms: is a developing embryonic structure; is a primordium; is a dorsal ectoderm derivative; part of early extended germ band embryo

Genes expressed here (57):
- pyd3 (pyd3): (embryonic stage 9, RNA in situ); (embryonic stage 10, RNA in situ)
- dan (distal antenna): (embryonic stage 12, RNA in situ); (embryonic stage 11, RNA in situ)
- CG8066 (uncharacterized protein): (embryonic stage 12, RNA in situ); (embryonic stage 11, RNA in situ)
- nw (narrow): (embryonic stage 11, RNA in situ); (embryonic stage 12, RNA in situ)
- Cpr49Ac (Cuticular protein 49Ac): (embryonic stage 12, RNA in situ); (embryonic stage 11, RNA in situ)
- Egfr (Epidermal growth factor receptor): (embryonic stage 12, RNA in situ); (embryonic stage 11, RNA in situ)
- spir (spire): (embryonic stage 12, RNA in situ); (embryonic stage 11, RNA in situ)
- fd96Ca (forkhead domain 96Ca): (embryonic stage 10, RNA in situ); (embryonic stage 9, RNA in situ)
- disco (disconnected): (embryonic stage 12, RNA in situ); (embryonic stage 10, RNA in situ); 2 more
- apt (apontic): (embryonic stage 12, RNA in situ); (embryonic stage 11, RNA in situ)
- RNaseZ (Ribonuclease Z): (embryonic stage 11, in situ reporter) PMID:23867108; (embryonic stage 13, in situ reporter) PMID:23867108
- CycB3 (Cyclin B3): (embryonic stage 12, RNA in situ); (embryonic stage 11, RNA in situ)
- Shrm (Shroom): (embryonic stage 9, RNA in situ); (embryonic stage 10, RNA in situ)
- Wnt4 (Wnt oncogene analog 4): (embryonic stage 12, RNA in situ); (embryonic stage 11, RNA in situ)
- CG2065 (uncharacterized protein): (embryonic stage 12, RNA in situ); (embryonic stage 11, RNA in situ)
- Pvf3 (PDGF- and VEGF-related factor 3): (embryonic stage 9, RNA in situ); (embryonic stage 11, RNA in situ); 2 more
- twz (tiwaz): (embryonic stage 12, RNA in situ); (embryonic stage 11, RNA in situ)
- dlp (dally-like): (embryonic stage 11, RNA in situ) PMID:11091094; (embryonic stage 10, RNA in situ) PMID:11091094
- Egfrap (EGFR adaptor protein): (embryonic stage 12, RNA in situ); (embryonic stage 11, RNA in situ)
- cnc (cap-n-collar): (embryonic stage 11, RNA in situ); (embryonic stage 12, RNA in situ)
- Pbp49 (PSEA-binding protein 49kD): (embryonic stage 12, RNA in situ); (embryonic stage 11, RNA in situ)
- B-H2 (BarH2): (embryonic stage 10, RNA in situ); (embryonic stage 9, RNA in situ)
- bmm (brummer): (embryonic stage 9, RNA in situ); (embryonic stage 10, RNA in situ); 2 more
- asrij (asrij): (embryonic stage 10, RNA in situ) PMID:12690451; (embryonic stage 11, RNA in situ) PMID:12690451
- shg (shotgun): (embryonic stage 12, RNA in situ); (embryonic stage 11, RNA in situ)
- CG11275 (uncharacterized protein): (embryonic stage 12, RNA in situ); (embryonic stage 11, RNA in situ)
- ems (empty spiracles): (embryonic stage 9, RNA in situ); (embryonic stage 10, RNA in situ)
- fj (four-jointed): (embryonic stage 11, RNA in situ); (embryonic stage 12, RNA in situ)
- CG4194 (uncharacterized protein): (embryonic stage 12, RNA in situ); (embryonic stage 11, RNA in situ)
- CG42516 (uncharacterized protein): (embryonic stage 12, RNA in situ); (embryonic stage 11, RNA in situ)
- btd (buttonhead): (embryonic stage 9, RNA in situ); (embryonic stage 10, RNA in situ)
- B-H1 (BarH1): (embryonic stage 9, RNA in situ); (embryonic stage 11, RNA in situ); 2 more
- fd96Cb (forkhead domain 96Cb): (embryonic stage 9, RNA in situ); (embryonic stage 10, RNA in situ)
- CG3625 (uncharacterized protein): (embryonic stage 11, RNA in situ); (embryonic stage 12, RNA in situ)
- skl (sickle): (embryonic stage 12, RNA in situ); (embryonic stage 11, RNA in situ)
- Ama (Amalgam): (embryonic stage 12, RNA in situ); (embryonic stage 11, RNA in situ)
- CG17549 (uncharacterized protein): (embryonic stage 12, RNA in situ); (embryonic stage 11, RNA in situ)
- out (outsiders): (embryonic stage 11, RNA in situ); (embryonic stage 12, RNA in situ)
- CG18766 (uncharacterized protein): (embryonic stage 11, RNA in situ); (embryonic stage 12, RNA in situ)
- Dfd (Deformed): (embryonic stage 9, RNA in situ); (embryonic stage 10, RNA in situ)
- fng (fringe): (embryonic stage 11, RNA in situ); (embryonic stage 12, RNA in situ)
- qua (quail): (embryonic stage 11, RNA in situ); (embryonic stage 12, RNA in situ)
- hid (head involution defective): (embryonic stage 9, RNA in situ); (embryonic stage 10, RNA in situ)
- qsm (quasimodo): (embryonic stage 12, RNA in situ); (embryonic stage 11, RNA in situ)
- HGTX (HGTX): (embryonic stage 11, RNA in situ); (embryonic stage 12, RNA in situ)
- CG5849 (uncharacterized protein): (embryonic stage 11, RNA in situ); (embryonic stage 12, RNA in situ)
- NtR (NtR): (embryonic stage 12, RNA in situ); (embryonic stage 11, RNA in situ)
- Dr (Drop): (embryonic stage 11, RNA in situ); (embryonic stage 12, RNA in situ)
- CG13868 (uncharacterized protein): (embryonic stage 10, RNA in situ); (embryonic stage 9, RNA in situ)
- CG1146 (uncharacterized protein): (embryonic stage 12, RNA in situ); (embryonic stage 11, RNA in situ)
- en (engrailed): (embryonic stage 12, RNA in situ); (embryonic stage 11, RNA in situ)
- l(3)05822 (lethal (3) 05822): (embryonic stage 11, RNA in situ); (embryonic stage 12, RNA in situ)
- prd (paired): (embryonic stage 11, RNA in situ); (embryonic stage 12, RNA in situ)
- drm (drumstick): (embryonic stage 12, RNA in situ); (embryonic stage 11, RNA in situ)
- CG7296 (uncharacterized protein): (embryonic stage 12, RNA in situ); (embryonic stage 11, RNA in situ)
- corto (corto): (embryonic stage 12, RNA in situ); (embryonic stage 11, RNA in situ)
- Invadolysin (invadolysin): (embryonic stage 11, RNA in situ); (embryonic stage 12, RNA in situ)
